# lactose intolerance

Organism: Homo sapiens
Source: DISEASES (Jensen lab), knowledge channel; confidence from 1 to 5

A carbohydrate metabolic disorder that is characterized by the impaired ability to digest lactose.

Genes annotated directly (2):
- LCT (lactase): confidence 5, MedlinePlus
- MCM6 (minichromosome maintenance complex component 6): confidence 5, MedlinePlus

Identifier: DOID:10604
Synonyms: alactasia; Dairy Product Intolerance; Hypolactasia; Lactose Malabsorption; LM - lactose malabsorption; milk sugar intolerance
Parent terms: is a carbohydrate metabolic disorder; is a Malabsorption Syndromes
